# GONADORELIN

Organism: Homo sapiens
Source: DSigDB
Evidence: text mining of abstracts

Genes named with it (192):
- AKR1B1: PMID 22678853, 24140626, 24090613, 24839456, 24839456, 20466023
- PTEN: PMID 20199355, 20529558, 24140715, 21140284, 21356374, 22733801
- SGSM3: PMID 22590484, 24711552, 24161835, 22585166, 21883507, 23535509
- ITM2C: PMID 20635310, 22508516, 21320735, 21271216, 20534486, 20211687
- CYP21A2: PMID 23353702, 23444372, 24906927, 20124576, 24672547, 21190981
- SCN5A: PMID 22540993, 24456013, 19324340, 23897006, 24782015, 24782016
- TP53: PMID 24722580, 23518876, 22841613, 23124354, 21051157, 24223939
- CHD7: PMID 19809474, 21596839, 21596839, 22229029, 22218430, 23368665
- HSD17B1: PMID 24411031, 22381227, 20148360, 20215536, 20215536, 23110082
- MZB1: PMID 21329727, 21658369, 20553777, 23690336, 21703272, 21703272
- SST: PMID 19947889, 22252754, 20714118, 22147011, 19741207, 23425648
- IL2: PMID 21501330, 20051692, 20337546, 24082319, 24082319, 22303717
- GJA1: PMID 22574563, 24216131, 20128947, 20128947, 21738714, 22976131
- TSC1: PMID 21335955, 23518876, 22841613, 24223939, 23820898, 23820898
- PPARG: PMID 20543462, 23330002, 24603682, 24405730, 23552495, 22279657
- GPX1: PMID 23395358, 21946071, 24105626, 22339695, 22886458, 20203132
- ISYNA1: PMID 22969749, 23593221, 23392896, 23085480, 23085480, 20181617
- NSMF: PMID 24316376, 20025934, 19489874, 22218430, 20591981, 24776628
- OPTN (optineurin): PMID 24618750, 24618750, 20825377, 23147672, 21726903, 19892605
- STS: PMID 23905452, 20888390, 21238537, 24900302, 21740958, 21683476
- TPM3: PMID 21832286, 22958786, 23645312, 24658054, 23661545, 22369716
- NR3C1: PMID 24558046, 21782008, 20019126, 22851703, 22705581, 24024084
- CSH1: PMID 23541416, 22761896, 22327342, 23475784, 21823018, 21823018
- MMP2: PMID 23786715, 20074375, 23500674, 23500674, 20835647, 20835647
- PROKR2: PMID 22773735, 21037178, 23596439, 21209029, 22745195, 19719764
- GCK: PMID 23939133, 24570683, 21498741, 24747751, 20329807, 21630520
- SLC7A1: PMID 24655945, 22753343, 21757507, 21257641, 24672168, 19931367
- HLP: PMID 23373653, 21296134, 22277248, 22292588, 20876785, 23824607
- SIL1: PMID 20805495, 22493993, 22972435, 20606386, 23032076, 24498396
- LEP: PMID 24011191, 23049591, 22645510, 22649378, 24812663, 24592015
- SLC6A3: PMID 21645530, 20044800, 20071623, 21971155, 20573723, 21518033
- NR5A2 (nuclear receptor subfamily 5 group A member 2): PMID 23536856, 20607599, 20607599, 23079841, 23079841, 19896656
- BRD2: PMID 24706813, 20637457, 20595939, 24040457, 19800061, 22187250
- APP: PMID 20142765, 20953647, 20505099, 20505099, 23036734, 22514046
- IGF2: PMID 21854600, 19800342, 22776750, 22120997, 22266997, 20805220
- IRF6: PMID 21084570, 22172044, 20407007, 23313561, 24952104, 21705051
- NPFF: PMID 22277963, 20060314, 22917901, 20574054, 23390313, 21592236
- ACKR5: PMID 21726903, 22913836, 22366120, 20400076, 23430756, 24305063
- KISS1: PMID 23550011, 22173890, 22173890, 22972185, 23595904, 23089247
- VEGFA: PMID 21601197, 20543462, 22531097, 22841939, 20586953, 22835219
- BRCA1: PMID 22076253, 23216985, 23041473, 24223121, 19969081, 21087664
- GYPE: PMID 19926713, 21928278, 24251169, 19392666, 24642098, 23371966
- TACR3: PMID 23877505, 21832818, 20389091, 21807065, 21045176, 22335740
- PR@: PMID 21071159, 21055412, 22494924, 20708229, 22683027, 23431022
- INS: PMID 22508984, 24874777, 20628204, 20970817, 23122826, 20816095
- CYP2C8: PMID 22669660, 22978812, 20123649, 23247271, 22515612, 21320576
- SOX9: PMID 22161018, 23532621, 24227754, 23401550, 23108853, 23840850
- CHMP2B: PMID 22504107, 22034528, 22161018, 24105480, 25003592, 25033040
- INSR: PMID 20816095, 24824308, 23392256, 24603137, 22796157, 20535861
- PROK2: PMID 21037178, 21037178, 24423319, 24423319, 23596439, 23596439
- HBB: PMID 21545958, 20335132, 23537617, 24591818, 20660052, 23724531
- ESRRB (estrogen related receptor beta): PMID 20472563, 21757507, 22186412, 21392518, 22427816, 22359603
- TXN: PMID 21123819, 21123819, 21548217, 21497178, 21209029, 20382682
- CYP17A1: PMID 20472563, 24645879, 22999797, 20389168, 23688334, 21683476
- CYGB (cytoglobin): PMID 21657270, 20667605, 19913632, 21824993, 21722086, 21604760
- CPB1: PMID 21948710, 24105480, 25033040, 24900247, 24900247, 23281812
- PPIG: PMID 19896656, 20494939, 21922396, 24900247, 22652890, 23540392
- ERBB2: PMID 25008431, 21922395, 21368465, 21431343, 20159750, 21104350
- ESR2: PMID 20237262, 20403867, 24474947, 22051040, 24337314, 20621667
- GALP: PMID 23009720, 20938442, 22245586, 22245586, 20434770, 20434770
- MTOR: PMID 23425564, 22357177, 23933149, 23557794, 23054937, 24415983
- PGR: PMID 24112790, 21279682, 24058200, 22184027, 21755194, 23208946
- EDN1 (endothelin 1): PMID 20176726, 19726735, 23921139, 22165675, 22165675, 19943105
- NLRP2: PMID 22302689, 24793994, 20887715, 20207726, 22679506, 20194706
- LIF: PMID 23876532, 21640345, 22157911, 22157911, 23074690, 22698642
- PCNA: PMID 21789670, 22387703, 22628012, 22968287, 21031556, 24433150
- FST: PMID 21320628, 23615022, 22969749, 23874399, 23883523, 24137156
- POMC: PMID 20713970, 20580921, 24477796, 24477796, 23785158, 21362426
- CEACAM1: PMID 21807131, 21424279, 22517558, 23604689, 24304595, 23093489
- GDF9: PMID 22384444, 23239820, 24660581, 24011193, 24778184, 24778184
- BCL2: PMID 23792342, 21741397, 20038303, 23648833, 24454506, 22564408
- LEPR: PMID 24198376, 21183781, 21099209, 21183787, 23803253, 21257164
- RNASEH2A: PMID 23827890, 20406815, 20074375, 21076077, 22253732, 24085822
- ARSH: PMID 21608133, 23136854, 20151319, 23476785, 23495205, 20215536
- FSHB: PMID 19200975, 24739304, 20488225, 20149464, 20298809, 23325814
- STK11: PMID 21335955, 21335955, 20300828, 22732638, 24037887, 24037887
- ESR1: PMID 23089247, 24112790, 24287798, 20564105, 21216259, 24839456
- AGRP: PMID 24596733, 22846648, 21133851, 22382642, 24745163, 20642381
- MYC: PMID 21346144, 21574023, 21574023, 23438603, 22659284, 23762292
- TNF: PMID 22085824, 24182325, 20586953, 22169755, 24709628, 23147672
- PALS2: PMID 21409515, 24239679, 24239679, 23108853, 24904859, 20110645
- ACP2: PMID 23482509, 20005226, 20492366, 24143991, 21482767, 24982149
- MAPK3: PMID 20364094, 22156655, 22156655, 21441942, 23786715, 22252084
- GFAP: PMID 21846489, 24409113, 23460422, 21509460, 24413241, 20064537
- NR5A1: PMID 23536856, 22242011, 23762231, 22645522, 22649394, 19896656
- DDR2: PMID 23047985, 24877704, 22005210, 21504253, 22960312, 22408857
- SULT2A1: PMID 23509455, 20356934, 22544608, 19135667, 20530984, 23860693
- GHRH: PMID 20714118, 23510860, 20719837, 21703272, 21703272, 20403356
- ADCY8: PMID 20350548, 21820524, 24877625, 23663993, 22170719, 24530629
- PLAU: PMID 22214466, 22008534, 22035305, 20400076, 23678134, 23926511
- VIP: PMID 23411011, 23382590, 20584108, 24654782, 22184441, 21833961
- FGF13: PMID 19814654, 19814654, 24011193, 22654635, 22621206, 23276709
- HSD3B1: PMID 24386349, 22330050, 23064086, 24447867, 21069797, 20515793
- LDHA: PMID 22847193, 21883281, 23612651, 22028441, 20383188, 19915939
- MUC16: PMID 22795096, 24006906, 22043411, 23660087, 20051692, 20832162
- SSTR4: PMID 24305400, 23500175, 21354432, 22971474, 22340076, 22775470
- HSD11B1: PMID 22266332, 24904857, 20096827, 22640232, 23325624, 20421132
- POLD4: PMID 23330002, 23686888, 21441942, 20936945, 23913446, 20369546
- ACHE (acetylcholinesterase (Yt blood group)): PMID 22073369, 23557940, 24502134, 23507130, 24461331, 22284168
- KISS1R: PMID 23595904, 21790317, 23950571, 20109523, 24051579, 20573904
- TRAPPC9: PMID 22365705, 23454450, 21803110, 24592927, 21593475, 24613701
- MERTK: PMID 20237262, 22654841, 23642498, 22271291, 23458722, 22326732
- IRF2BPL: PMID 22128022, 22128022, 24051510, 24211603, 24211603, 22209758
- CASP3: PMID 22926760, 23154267, 23125082, 22252084, 23554804, 21478451
- CDH2: PMID 24279929, 22313325, 23164934, 21317933, 20118984, 20118984
- PDX1: PMID 21409515, 25003592, 23108853, 22649394, 24130552, 21084251
- GCH1: PMID 23831041, 22138555, 21219482, 22294743, 22416085, 24750502
- FOXL2: PMID 23372819, 20364094, 21906596, 22161018, 23546994, 22242011
- ROCK1: PMID 23843509, 20364094, 21755675, 24433150, 20357224, 20149866
- HMOX1: PMID 24461331, 24461331, 20197452, 20097264, 20471459, 23509214
- PRL: PMID 19574004, 22884573, 23767294, 23470654, 22672861, 20594780
- PITX1: PMID 22115073, 23973326, 22865884, 22865884, 21908093, 20149866
- SLC26A1: PMID 22726671, 22115839, 23855462, 20558073, 23994869, 20558190
- ABCA1: PMID 20526672, 20836995, 20451543, 21441942, 21441942, 23786715
- SHBG: PMID 22672861, 20534765, 20357176, 21478893, 24897926, 24119010
- SMAD2: PMID 24588206, 20980683, 24778184, 23747729, 22028442, 21679764
- EGFR: PMID 24803578, 23446822, 22317766, 21552145, 23644153, 20926228
- KDR: PMID 22365696, 23375984, 24176518, 24220363, 21828096, 19815366
- ALB: PMID 21845098, 20579987, 20140640, 21458520, 22612621, 24076539
- NPY: PMID 21871949, 22654842, 20551666, 21112087, 24750502, 23871856
- EPHB2: PMID 24482225, 21658369, 20553777, 20451543, 22260704, 21441942
- NPFFR1: PMID 23390313, 22626647, 22283564, 22549225, 24088662, 24478760
- TRH: PMID 20594780, 20594780, 21140103, 20403356, 23964208, 21921657
- IL10: PMID 21501330, 21659477, 22036759, 20452035, 20004388, 23736221
- NFKB2: PMID 23124354, 22130322, 23202794, 20019181, 23800958, 20392830
- CDT1: PMID 20427135, 21666463, 22229554, 24361996, 21068688, 21953839
- CBL: PMID 23029107, 24811840, 23550965, 22050908, 23041473, 22252247
- NKX2-1: PMID 20211691, 20211691, 24051510, 24211603, 24211603, 22209758
- IGF1R: PMID 21849542, 24603137, 20849912, 22554198, 21769864, 23074235
- PGF: PMID 20022363, 23295117, 24485555, 21151654, 24041825, 20358403
- MXD3: PMID 24588206, 20308571, 22645522, 22333231, 22333231, 24778184
- FSHR: PMID 23082142, 22583672, 23607296, 22541321, 23492810, 21420971
- CBR1: PMID 22631683, 21353737, 22459763, 21442439, 21880947, 21880947
- IGLL1 (immunoglobulin lambda like polypeptide 1): PMID 21842245, 21778283, 22271234, 22234399, 21632807, 21856917
- BMP15: PMID 24011193, 20702851, 22467494, 22366471, 23263936, 23263936
- CYP11A1: PMID 21948710, 19917504, 21985789, 22999797, 19100535, 23376530
- IHH: PMID 20389091, 22072740, 21645587, 22338144, 20382682, 21700882
- AURKB: PMID 22872481, 21824993, 24058200, 20094950, 20406815, 24648677
- PTH: PMID 20456336, 21110174, 24738465, 22018479, 21540373, 23226658
- ZRSR2: PMID 23801011, 21362426, 21362426, 21310155, 21310155, 23431022
- TYRP1: PMID 24312222, 22228451, 22157757, 24239679, 23504440, 23678455
- NSG1: PMID 22626647, 21477609, 24037887, 22369716, 23261984, 21062912
- ZNF469: PMID 21948605, 22560859, 22289222, 23522071, 23141825, 21531852
- CPP: PMID 24170688, 22893259, 24904878, 22016677, 22570812, 24295437
- MC4R: PMID 21921657, 22948210, 20955748, 20955748, 22408174, 22445139
- TNFSF11: PMID 23545361, 21814031, 21358067, 19833206, 21979299, 21979299
- EREG: PMID 21671727, 21968686, 21376784, 24603706, 22654841, 20466023
- LHB: PMID 20720166, 20138178, 22302689, 20488225, 22053098, 22865884
- SLC25A20: PMID 23811398, 21749911, 21208471, 20953819, 20041983, 24508637
- CGB5: PMID 23494589, 21485071, 21575850, 21450755, 22197130, 24757341
- IGFBP3: PMID 19952275, 19952275, 20176737, 22444722, 19887447, 24804194
- BEST1: PMID 22270857, 21424279, 25002878, 20429308, 19853678, 23047045
- GNRH1: PMID 23669040, 24320187, 24498396, 24103690, 24248459, 22544888
- NR4A1: PMID 23082142, 22277833, 23725877, 22172646, 23975307, 21922392
- PRRT2 (proline rich transmembrane protein 2): PMID 22808094, 24558046, 23803874, 22302689, 22561619, 20403359
- HSD17B6: PMID 20453135, 24411031, 23353702, 21039282, 20688619, 20124576
- MMP9: PMID 22253732, 22108824, 23291451, 20835647, 20835647, 20124444
- IL3: PMID 21699083, 23801011, 21894688, 24347936, 22201800, 22416085
- TACR2: PMID 24174685, 21570980, 19742425, 21256589, 21031556, 21115001
- IGF1: PMID 22811567, 22811567, 21820524, 23792342, 20798664, 20420826
- EGF: PMID 22678853, 22678853, 21143655, 24702961, 21845163, 23270918
- REG3A: PMID 21800299, 22460152, 22460152, 19861584, 20685868, 22444561
- GGH: PMID 21189970, 24184869, 23609338, 19574004, 22441140, 23155689
- SEMA7A: PMID 24618750, 23856575, 22416012, 22416012, 21828096, 21059704
- TAC3: PMID 22972185, 22116451, 20181609, 23469121, 24260530, 23550012
- PRDX2: PMID 20171723, 22302689, 23548613, 19909216, 22343183, 20961724
- ZNF234: PMID 22508984, 20070482, 21076077, 21862562, 22851703, 23275456
- PNPLA3: PMID 24606070, 23239819, 21697647, 21052866, 24287788, 20124008
- BDNF-AS: PMID 23844985, 23844985, 22198873, 22420627, 24601954, 23660593
- CYREN: PMID 24014184, 22826410, 20425603, 24925537, 21941978, 20605467
- CROT: PMID 22422661, 21740958, 20682005, 20151319, 23476785, 23476785
- AGT: PMID 20352110, 21849708, 22009728, 22713862, 23464501, 23464501
- IGLL3P (immunoglobulin lambda like polypeptide 3, pseudogene): PMID 23040033, 23043946, 19368912, 20833421, 23666420, 23485026
- HSD11B2: PMID 22335522, 22335522, 21761341, 22388882, 23137853, 23325624
- RLF: PMID 20550598, 24388196, 23040523, 21586896, 23064086, 24478759
- PER2: PMID 19786732, 21182400, 23505514, 21797776, 24825178, 23596172
- STAR: PMID 22138012, 23247271, 20825377, 22227439, 24704264, 24502134
- PTGS1 (prostaglandin-endoperoxide synthase 1): PMID 23090753, 21849708, 22253732, 21129864, 20961724, 20961724
- AHR: PMID 19540066, 20079544, 24721590, 23402744, 24028442, 23871856
- NGF: PMID 22908303, 22908303, 21084570, 22932111, 24582374, 24582374
- CYP2B6: PMID 23174456, 24892730, 24603706, 21296663, 21732415, 23946267
- NONO: PMID 21372482, 24727338, 19923781, 19602180, 22673226, 24723910
- PLXNA3: PMID 24325149, 22147380, 22295031, 23777891, 22972035, 22386317
- GNRH2: PMID 23669040, 24320187, 23174456, 24103690, 24419253, 23087673
- PTN: PMID 22278983, 20389084, 20573694, 20389085, 24336726, 24336726
- DUSP8: PMID 20685880, 20685880, 20685880, 24161835, 19846601, 19846601
- KRT6B: PMID 23722469, 22569710, 21029591, 23715630, 19945961, 22841741
- DAND5: PMID 22315456, 22315456, 24239159, 24239159, 20534720, 22870256
- CYSLTR2: PMID 23847594, 20632963, 23550004, 21036176, 22391238, 24174685
- IGFBP1: PMID 23887143, 20628204, 23122826, 20797347, 22443949, 21945120
- IL6: PMID 21075952, 19892605, 19892605, 21501330, 24708807, 24347287
- PPT1: PMID 22252754, 21157862, 23977290, 21086439, 23391862, 19950134
